GO term: long-chain fatty acid omega-1 hydroxylase activity
Species: Bos taurus
Database: Gene Ontology annotations
Description: Catalysis of the reaction: an (omega-1)-ethyl long-chain fatty acid + O2 + reduced [NADPH-hemoprotein reductase] = an (omega-1)-hydroxy-long-chain fatty acid + H+ + H2O + oxidized [NADPH-hemoprotein reductase. A long-chain fatty acid has an aliphatic tail containing 13 to 22 carbons.
Identifier: GO:0120319
Parent terms: is a fatty acid omega-1 hydroxylase activity
Aspect: molecular function
Evidence codes: IEA electronic annotation

Genes annotated directly (1):
- CYP1A1 (cytochrome P450 family 1 subfamily A member 1): enables, IEA
